# Menorrhagia

Organism: Homo sapiens
Source: Harmonizome dataset DisGeNET Gene-Phenotype Associations
Set type: phenotype
Association: gene-phenotype associations curated from genetic association studies
Measurement: genetic association by data aggregation from genome-wide association and other genetic association studies

Excessive uterine bleeding during MENSTRUATION. (Experimental Factor Ontology, EFO_0003945)

Genes (34):
BLOC1S3 CDH23 EHMT1 F10 F11 F13A1 F13B F2 F5 F7 FLI1 FLT4 GP1BA GP1BB GP6 GP9 HPS4 HPS5 INHBA ITGA2B ITGB3 KCNC1 MCFD2 MCM8 MYH9
NBEAL2 PLAU PRKACG PRLR PTPN11 SERPINE1 SLFN14 USP8 VWF

Link: https://www.disgenet.org/browser/0/1/0/C0025323
